# negative regulation of phagocytosis

Organism: Macaca mulatta
Source: Gene Ontology annotations
Aspect: biological process
Evidence codes: IEA electronic annotation; ISS sequence or structural similarity

Any process that stops, prevents, or reduces the frequency, rate or extent of phagocytosis.

Genes annotated directly (1):
- ADIPOQ (adiponectin, C1Q and collagen domain containing): involved in, IEA; ISS

Genes annotated directly: involved in, IEA (6):
- A0A5F7Z9Q7
- SNX3 (sorting nexin 3)
- DYSF (dysferlin)
- SYT11 (synaptotagmin 11)
- RACK1 (receptor for activated C kinase 1)
- PIP4P2 (phosphatidylinositol-4,5-bisphosphate 4-phosphatase 2)

Further genes annotated to more specific terms (2):
- CD300A (CD300a molecule)
- APPL1 (adaptor protein, phosphotyrosine interacting with PH domain and leucine zipper 1)

Identifier: GO:0050765
Synonyms: down regulation of phagocytosis; down-regulation of phagocytosis; downregulation of phagocytosis
Parent terms: is a negative regulation of endocytosis; is a regulation of phagocytosis
Regulates: negatively regulates phagocytosis
Child terms with annotated genes: negative regulation of phagocytosis, engulfment (1); negative regulation of Fc-gamma receptor signaling pathway involved in phagocytosis (1)
